Organism: Homo sapiens
Source: TFLink, small- and large-scale evidence

Targets (440):
RIC8B, PRKG1, MKKS, TACO1, WFDC3, NME5, ZKSCAN8, KCTD5, RUMY1, IMPA1, RBBP7, SRGAP2C, NSUN3, ARAP1, TUBGCP5, LAMP1, FLI1, KTN1, NMNAT1, PIERCE1, DALRD3, SEPTIN2, TAFAZZIN, ALG1, CBX4,
ZNF565, GLI3, ASCC1, ZNF175, CPVL, VPS51, ZNF276, KRT13, PLAU, POLDIP3, LTBP4, NUDCD1, TM7SF3, TFCP2, NPAS1, REV1, RUNX1, MAPK4, C1orf174, C12orf76, DCPH1, REXO4, CWC25, CALM3, NR2F1,
MRPS14, CWF19L1, THAP1, RCOR3, IRGQ, TM9SF4, MPHOSPH9, RAG1, UBC, MGAT2, FGFR1OP2, SRRM2, KAT5, ZCRB1, PHF1, DPP9, VPS13B, RPL37, KCTD7, C1orf50, NCAM1, RND1, NRP1, HDGFL2, SRRM5,
PRRC2A, MMACHC, ATE1, HTRA2, CRY1, TOP3B, GARIN5A, MRPL39, BRWD1, RRM2B, GLIS1, TMEM248, RGS5, DNAJB6, SLC24A1, ANKLE2, SRSF1, NDUFA11, VMAC, CDC27, SEC22B, SLC25A53, TMEM101, MARCHF6, GARNL3,
FAM227B, EPHA4, EXOSC3, PRR14, KPTN, TIMM21, DLC1, NOP16, NDUFC2, ZFP30, EMC10, TCF3, SLC9A1, KLHL9, ARFGAP3, KDSR, MTRFR, PEF1, GOLGA3, ZKSCAN2, SRGAP2, INTS13, CSNK2B, RANBP3L, FERRY3,
ING1, SKIC2, HDLBP, EME2, CSNK1D, RCBTB2, ZNF529, DPP8, ZNF335, ZNF599, CCT6B, KIAA0319, ZKSCAN5, MTIF2, MTF2, RFC4, TMEM79, MTERF4, PPAT, CDC42EP4, SSU72, PRPF31, RMND1, EMSY, DCP1A,
ZNF688, WASHC2A, BUD13, SMAD4, TTC5, ALKBH3, ZNF689, NDUFB1, CPSF2, MRPS34, TRDMT1, SMAD1, KDM5C, ARID1A, NOL6, EXD2, VPS33A, TSC22D4, NCDN, UBE2S, USP31, BRF2, TARBP2, COASY, CEP120,
VPS9D1, CTPS1, LPCAT3, H2AZ1, MED21, NOLC1, FCHSD2, PPP2R3B, XTBD1, WBP4, ACBD6, TP53BP2, SPNS1, MTUS1, HMGA2, SMG8, GABARAP, NFIB, KIAA0586, SMARCD2, STK35, IFT88, TFPT, LRP6, ERAP1,
TBPL1, TRAF6, VIM, TARS2, RPL29, RPS7, OSGEP, SYCE2, PTGES3, HOXA3, RBM33, ISLR2, CNPY3, SNTA1, TAF15, RPS26, EFCAB7, LRRIQ1, GSTCD, STARD10, GNB2, SLC39A3, AURKAIP1, SLC25A28, ZFP82,
GABPB2, CNRIP1, PAICS, DRG2, AP1M1, BCAS2, SIX5, FNDC3A, PAXBP1, ZBTB5, ZEB2, CSNK1G2, MXD4, ZNF684, ABCD3, DCAF13, BLOC1S1, PEX39, COMMD4, FANCC, UBE2Q1, EFHC1, SRCAP, GCHFR, C12orf43,
CDC42SE1, YWHAZ, PTPN2, AUP1, MARCHF7, ZFPL1, CDCA2, HOXB3, PSMC3, CLN3, P3H1, AKIRIN2, ITGA7, NUB1, DNAJB12, SLC25A32, AP2A1, PAPOLG, C5orf15, ELF1, ASH1L, GTF2H1, ICE1, LIMA1, COLGALT2,
ZBTB20, FXR1, CDK5RAP1, MRPS2, ZSCAN30, TMEM263, SNRPC, RFTN1, SCYL3, TMEM260, OR2I1, SLX4IP, ITGB3BP, MBTPS2, GALNTL5, PPP2R5C, TTBK2, POC1A, CARS2, SLC41A2, FASTKD5, KCTD9, ENY2, PCBP2, CALM1,
DNTTIP1, MGARP, MRPL13, OSGIN2, DYNC2I2, ZDHHC17, SRRT, NDUFS7, BAP1, PARN, VAMP1, PPP6R3, GLB1L, BRPF1, PDE4DIP, UBOX5, IFTAP, APEX1, KIAA1586, PRDM6, CDCA5, TIMM9, MAZ, SLC31A1, KBTBD4,
NELFE, LOC730098, STT3B, TMEM94, SLC15A1, CEP85, NAV2, ZNF596, MAP3K7, SEC62, MSLNL, PHKA2, DTWD1, CENPF, C17orf58, CREM, RPL36AL, CALM2, MTBP, ENC1, GBA1, CACYBP, LMF2, VPS50, FAM133B,
ALDH9A1, DVL2, VEZT, CFAP20, ZEB1, ZNF3, ZNF420, G6PC3, ADSL, SUOX, ATP13A1, HPS5, NUP155, UBE2L3, SLC35E2A, SMG5, PAXIP1, SDAD1, AP1G1, CCBE1, POLR3C, INTS12, MED11, LZIC, HOXA9,
ATP6V0D1, NDUFAF3, CTSA, FGD6, ID1, SLC25A6, TENT5C, PPHLN1, RPL11, PSMD8, ZNF382, KIAA0319L, ZNF576, EIF2D, EXOSC2, H4C1, METTL15, ZNF76, TNPO3, BASP1, WDR45, VDAC1, ZMPSTE24, TTC32, DCAF7,
GPANK1, CCDC163, FAT3, PDZD8, NCAPH2, AAAS, CCDC88A, DHFR2, ZSCAN31, FKBP15, NDUFC2-KCTD14, HOXC4, CDK5RAP2, NTMT1, NDUFS3, TXLNA, NUF2, POT1, DSTYK, ZNF555, ZC3H6, SLC60A2, ANXA6, NAGPA, INTS14,
NEURL2, ATAD2, BAX, PDE8A, TTC1, RAD51AP1, NOSIP, PHF7, ABCF1, DNAJB1, FBXO15, RUMY2, STK16, TSPAN19, TAGLN2

Transcription factor: OVOL3 (ovo like zinc finger 3)
